plasma membrane (part 2 of 2)
Canis lupus familiaris, Gene Ontology annotations

The membrane surrounding a cell that separates the cell from its external environment. It consists of a phospholipid bilayer and associated proteins.

Identifier: GO:0005886
Synonyms: cell membrane; cellular membrane; cytoplasmic membrane; plasmalemma
Parent terms: is a membrane; part of cell periphery
Child terms with annotated genes: cornified envelope (25); immunological synapse (33); phagocytic cup (19); external side of plasma membrane (310); cytoplasmic side of plasma membrane (110); lateral plasma membrane (47); extrinsic component of plasma membrane (85); leading edge membrane (116); cell trailing edge membrane (1); growth cone membrane (7); sarcolemma (76); cell body membrane (16); tetraspanin-enriched microdomain (6); sperm plasma membrane (20); plasma membrane region (946); plasma membrane protein complex (504); apical plasma membrane urothelial plaque (2)
Aspect: cellular component
Further genes annotated only to more specific terms: 516
Evidence codes: EXP inferred from experiment; IBA biological aspect of ancestor; IDA direct assay; IEA electronic annotation; IMP mutant phenotype; ISA sequence alignment; ISS sequence or structural similarity; TAS traceable author statement

Genes annotated directly: is active in, IBA | located in, IEA, continued:
PIP5K1B, LOC119864888, SLC9A7, LRP3, A0A8I3QAX2, SIDT1, OR5P4, GPR152, IZUMO1, TMEM88, KREMEN1, KCNJ11, GPR141, KCNH4, DSCAM, OR5C1, OR56A3C, ABCC8, LSR, OR56B2, LOC100687968, CNGB1, GPR84, GRM6, GLRA1,
OR52N2, SLC39A3, OR52A16, SEMA7A, SLC2A2, ANK3, OR7G9, FNDC4, TMPRSS11D, OR10V4, A0A8I3PCY7, LPAR2, SLC5A4, A0A8I3NZ44, DUOX2, OR52H1B, OR52E22, CD68, ENPEP, OR4H12, HRH3, SPRED2, OR52J8, RASGRF2, SYT13,
OPALIN, LOC484858, CARMIL1, EEPD1, OR5AR1, LOC100688321, OR4P4, PIP5KL1, OR6C6J, TBC1D24, PIK3C2G, OR13L2, C2CD5, ATP8B1, VLDLR, DOCK3, LOC488311, RHOQ, A0A8I3P564, TRDN, A0A8I3N631, SCTR, OR2AT4, OR2B8, OR4A47C,
DGKK, RAP2C, P2RY6, OR5A1, OR14J1, PIK3C2A, OR5B35, OR2AV1, F2RL2, NPHS1, PTGIR, KCNJ9, IFNLR1, CMKLR2, SLC10A1, AMBP, P2RY1, OR8B1K, RAP1A, RHOU, CLDN12, RAPGEF1, TMPRSS11G, OR4D1, LOC119868824,
OR6C1, A0A8I3P3V6, LOC119866316, A0A8I3NG63, OR52AD1, LOC119877581, SLC5A9, THSD7B, MC4R, OR6N1, OR4C58, LYVE1, ARRDC3, PVRIG, SLC16A4, LOC482849, TGFBR2, PLXNC1, A0A8I3P157, OR6C75, OR10A4, LOC119869077, STXBP3, NOX4, A0A8I3P4N5,
OR7A64, FZD1, EMP1, VAMP5, GPR62, SOS2, LOC487173, CNNM3, LOC119868849, CD72, EFNB3, CLDN15, KCNK10, GRM8, LOC119868924, SLC16A7, PLD2, LAX1, LOC119879188, RDX, OR10A5F, SLC6A16, INSRR, ACP3, MYO1B,
CHRNA1, OR4D9B, NOX3, MMP14, OR14I2, ACVR1B, PKP2, BEST4, DRD4, KCNK3, ANXA4, LOC119863898, LOC119876959, GPR27, A0A8I3PFB3, RXFP2, FAT4, GRIN2C, A0A8I3RTN9, RRAD, A0A8I3NB07, RGS11, A0A8I3PII1, QTRT1, A0A8I3S9J1,
SLC30A8, OR5B12, SEMA3G, OR5K18, TSPAN12, SSTR1, OR51G2, KCNJ13, OR4N2B, ATP6V0A2, AOC2, SDCBP2, A0A8I3NA22, OR9G3, LOC119873754, CD59, OR5AK7, MET, TRPC7, A0A8I3P5B9, DLL4, OR4C10, OR51K2, OR51B9, TRPM6,
LHFPL4, OR13D2, OR4S1, A0A8I3S5N9, OR4G9, TACSTD2, LOC119871298, CALHM4, OR2Z1, OR8G6, OR5K1, ADCY2, LRPAP1, EPHA2, ATP11C, RECK, PI4K2B, ATP9B, STOM, OR52E8C, PLXND1, ADAM1A, OR7A74, SOS1, CHRNA9,
NRADD, UTS2R, SLC7A4, HCK, CMKLR1, LOC487172, OR2AH1, ACSL4, GRPR, SPINT1, OR6C35, OR4C11I, OR8J2B, LOC119877634, OR52A5C, EPB41L2, ANXA9, A0A8I3RWK3, DUSP15, EPHB2, FZD3, JPH3, OR5D18, OR5AP2, A0A8I3PCR6,
AJM1, GLP2R, RAPSN, A0A8I3P219, UTRN, OR5AS1, SYTL1, LOC119868847, OR4K5, OR2A9B, CA14, SIGLEC11, OR2T26, J9NUG6, LOC119864133, OR6C75C, NRN1, ACSL3, CRTAM, OR13C11C, ABCC6, PALS2, GRM7, A0A8I3P7D4, A0A8I3PFI7,
SCUBE1, LPAR4, PCDH1, HVCN1, CLDN14, OR13F1, MYMX, OR9K2, OR6C4, PCDH20, OR8S2, BEST2, RGS12, OR9S22, LOC489332, CADM1, OR7G5, TMC1, OR6Y1P, PVR, A0A8I3NBI1, RALGDS, CDC42EP5, SLC39A2, CDC50B,
OR9S16, OR10A7, KCNH8, CLDN1, A0A8I3QNH4, PSCA, OR5G1, OR9K1, PIK3CB, OR6D6, MUSK, SLC27A3, SSTR3, GPM6A, GPR22, ADCY3, TSPAN2, CEACAM1, OR13C4, STYK1, OR13F1B, GDE1, BIN2, HTR2B, ARC,
OR10W1, LOC488101, LY6E, OPN1SW, LOC485225, JPH2, ADGRL3, A0A8I3NCU5, OR5T2B, OR8C7, OR6C74, ABCG4, OR5K5, SYT4, SLC2A1, FGR, NGFR, SLC16A13, NOS1, BMPR2, OR1L8, SLC19A1, SPRED1, A0A8I3PNF0, AMOT,
OR52K1B, LOC111093726, FZD4, TNK2, LOC111091918, LOC486076, OR6W1, ARL4C, OTOP2, OR4P7, RHOD, A0A8I3PGU0, IL20RB, LOC111092726, IFNAR1, LOC119878771, LOC119868906, TGFBR3, LOC119864890, A0A8I3RYH6, A0A8I3S0N6, A0A8I3P8B4, PKP3, OR8B60, LRRC8E,
IRS1, GNRHR, OSCAR, OR10G9, DCBLD2, KCNH1, OR52E2, ERAS, PIGR, LOC608881, OR56B2C, LOC102155828, OR8G3, A0A8I3PP02, CD19, CLDN24, OR52N4G, PAG1, CLCN2, KIAA0319, MPZL3, IFNGR2, AMOTL2, PKP1, LOC119876770,
LOC119877346, MPP3, DIRAS1, LOC111094198, RALGPS2, SLC9A2, OR2A7, FFAR1, MMP25, LTB4R2, ARRDC5, OR2AD2, OR1M1, LOC119864882, OR5AC26, NPY5R, OR10AB3, ADGRB1, OR11I1, TTYH3, OR6A2, HJV, ROS1, A0A8I3NXL3, OR13A1,
OR2L5C, LOC119879078, SCART1, OR10H4D, HCLS1, HCAR2, OR8B58, OR52H2, OR6B2C, CD93, OR10AG68, A0A8I3P117, A0A8I3QNC3, HOMER1, IL10RA, ZNRF3, EHD3, LOC482172, LAIR1, MFSD2B, NRP2, MYO1G, A0A8I3Q2T6, OR13P4, OR4P11,
ADRA2B, OR10A3E, OR7A69, ADGRG6, OR5W7, OR5D13, OR2D3G, IFITM5, SYT8, SLC27A6, MPZL1, PANX3, OR10N1, A0A8I3PRD1, EPHB3, NECTIN3, MYO1A, RGL3, A0A8I3P4U2, HTR3C, XG, EFNA4, MST1R, ARL4A, REPS2,
PLA2R1, ADRA1D, TMPRSS11F, EPN1, OR8K7, RTN4RL2, OR5L1, OR51K1, TIE1, OR10AG1, OR8S3, RELL1, MCAM, GPR37L1, A0A8I3SC01, OR7A26, EHD1, A0A8I3PG08, EGFR, AVPR1B, ATP11A, CNGA4, SYT2, OR52P2, SCN7A,
OR13C2, LOC119864887, CHRNA3, A0A8I3S711, A0A8I3NXX4, OR4C136, GALR2, A0A8I3RXK1, LOC607729, F2R, MYO6, GRID2, SLC6A15, LOC100687078, ADAM10, AMER1, KISS1R, AVPR1A, RALB, TRPC4, CLDN25, AMER3, SLC39A10, NPBWR1, GRIN2A,
GSG1L2, GPR21, MARCKS, OR56A1, TLCD1, P2RY10, A0A8I3NY47, OSBP, A0A8I3Q1J9, SCUBE3, OR13D1, MC2R, OR7A73, OR52E1, OR7G13, OR4A15, ARHGAP17, KEL, RASGRP4, ENTPD3, ARHGAP15, LTB4R, JAML, A0A8I3RS62, ADGRA3,
GPR101, LOC102151424, OR7A23, GPR173, P2RX5, CDH16, SSTR5, SLC22A6, ADD2, PIK3CD, TSPAN14, A0A8I3PAJ1, PTH2R, OR7E153, RGR, SEMA3F, GRIN3B, PRPH2, PACSIN2, OR52X1, OR2T20, OR4A40, OR5T1B, PLEKHA2, NCSTN,
OR51C1, SLC16A2, CNTNAP4, XKR4, CHP2, TSPAN7, DRD3, OR8K1, OR6Q1, CD300LG, ADIPOR2, OR2B7, EPHA8, GRIN2D, LPAR6, MTNR1A, OR10AG67, SLC9A6, PI4KA, TSPAN33, UNC13A, LOC484306, CD5, LRRK2, CRB1,
LOC119878391, OR56A3D, ECE2, LOC484314, PXK, BAIAP2L1, LOC102156511, OR52E4B, OR8BJ4, ABCG8, MYCBP2, SLC19A2, OR2A12, A0A8I3PND8, A0A8I3P5D9, CLCA1, OR6M1, EZR, OR13C11B, VAPB, CLTRN, OR4D9D, MFSD12, LOC119869267, LRP1B,
CD6, OR2C3, SLC19A4, OR5D14, CHRM4, HYCC2, LOC119864123, RHOC, ASIC4, RXFP1, HTR6, A0A8I3P6X6, OR9S25, TMEM198, JAM3, GPR75, OR2T6, LOC119877338, A0A8I3P2W4, PCDH12, GALR3, ENPP6, OR4K14, LOC490585, LOC119864132,
FZD5, OR51A25, GPR6, MDGA1, GRIA3, A0A8I3NVT1, LRRC3C, CYTH4, INPP5K, PLPPR4, OR5E1, PRND, DIRAS2, TBXA2R, MPDZ, SLC1A5, Q95155, CNKSR2, SLC31A1, OR2AJ7, TRBV30, LOC476396, OR8U3, LOC119873596, OR5H16,
KCNJ8, OR8J2, SLC24A3, STIM2, GEM, A0A8I3RU85, OR5AC27, ITFG1, GPR149, TMEM150A, CCNYL1, GPR87, DOCK4, LOC119869018, OR5AK8, RIT2, OR10AG65, LOC119877363, LOC607624, SLC27A5, EPHA4, DOCK1, OR51H2, KRAS, GABRB3,
APBB1IP, CD82, OR13C2B, RIT1, A0A8I3NWZ8, OR6C2F, LPAR1, LOC478678, OR2T11, LOC491645, STRA6, LOC119864114, ARRDC2, OR4K6, OR2F1, SLC14A1, TAMALIN, GPR50, ENPP1, OR4D6, OR6C89, AQP6, OR52N4F, PHLDA3, OR2AH1B,
SLC28A3, ABCC9, RAB23, HYCC1, NTSR2, ANXA2, OR7A56, PAQR7, GRM1, THSD7A, NRN1L, OR6B2, GPRC5D, AQP8, FOLH1B, OR3A1, OR7A53, SNX4, PRPH, SLITRK6, ABCC10, GABRG1, LOC477589, OR4C38, ARRDC4,
IYD, KCNH7, OR7C1, SYTL3, CHIC2, A0A8I3NJ60, LLGL2, PLSCR1, OR52N4, IFNGR1, A0A8I3NXN7, TRPC2, NRCAM, A0A8I3NX45, OR9M1, A0A8I3RU69, KIRREL1, EPHA5, ADGRG3, SEMA3C, CD99, TEC, PIP4K2A, OR8B100, LOC606890,
OR2A9, A0A8I3P898, LRP8, LGR4, OR4D2C, LOC100685324, OR10H4C, OR13C3, SLC1A1, GYPA, OR7C19, OR9S5, OR8J3, A0A8I3NP08, PRLHR, CSF1R, C5AR2, AXIN2, OR4C137, OR4X2, A0A8I3S4V1, LOC119879344, OR9K7, TRBV16, OR1I1,
OR5W1, AQP3, PCDH7, PKP4, MMP24, OR8B1M, LOC119872581, ACHE, OR5T1, SLC7A14, OR56A4, SLC13A2, OR51AB4, ATP2B4, OR13C7H, A0A8I3P363, A0A8I3RS37, SPRED3, TMEM150C, STOML3, A0A8I3PBC1, LRRC66, A0A8I3PIM9, NALF1, PANX2,
MS4A2, OR5AC1, LOC119864989, OR4K2, OR5H12, GPR176, RAP2B, OR8K71, TM2D1, ADCY1, MYADM, OR7A71, OR4G11, OXER1, LOC484343, OR52X3, OR5M13, TMEM198B, TXK, GPR135, CANFAMV1R558, MYO1E, OR9K2C, SLC39A1, LIM2,
OR7A54, LOC403934, OR52N4K, LOC484897, SLC7A2, OR4P6, OR51M1, PMP22, CD151, SEMA3E, OR4A47D, NEO1, BCHE, IL22RA1, BMPR1A, PCDHGB1, MPZL2, COBL, OR9Q4, OR4Q3, LOC485275, DCBLD1, LOC100856702, SHC3, ATP2B2,
LOC541568, OR4P30, OR7D2, OR4F63, LOC119864987, CLDN16, OR10A5, LOC119879142, OR2L5, KCNN3, SIPA1L3, MYOT, LOC102155749, SLC24A4, OR56B6, LOC100686511, SLC35G2, OR12J1, A0A8I3PID8, TMC8, TNFRSF12A, SMO, OR7G6, IRAK1, TSPAN18,
FRMD8, KCNK15, ENTPD8, DOCK2, LOC487178, OR52P1, LRIG3, CDC50C, TRPC6, NF2, OR10V1, OR7E154, CYSLTR2, CLCA4, GPR174, ELFN2, LOC119878457, SLC5A3, LOC119864113, TCAF1, LDLRAD3, IL17RE, OR6V1, LOC119866415, DRP2,
SLC7A6, OR2C1, BRAF, ANO7, OR6X1, LOC106560070, SUSD3, TRPM5, CNGA2, ADRA2C, OR10Q2, OTOP1, CDC50A, GRM3, A0A8I3MTW4, TMEM150B, OR51T1, LOC482919, LOC119863872, LOC403898, SEMA3D, A0A8I3P1R1, PTEN, LAMP1, PRSS8,
OR13P3, HAS1, SLC38A6, VAMP8, C1QTNF5, OR5J1, OR9S20, TRBV19, LOC100686711, GP6, OR13C7I, OR8A1, SEMA5A, CYSLTR1, TRHR, OR4D9, TRBV24-1, ATP8B4, P2RX2, ACKR5, KCNK4, OR2T24, TRPM2, PCDHB16, LOC119875990,
CLDN9, A0A8I3P9Q7, LRRC8A, SLC4A9, A0A8I3PCP6, LANCL2, FZD7, LOC486566, FLT1, STEAP1, OR5H11, NALF2, BST1, LOC475605, SLC5A11, TCAF2, OR2T15, MICALL2, DNM3, LOC119867035, LOC119881753, A0A8I3N922, OR3A1H, RHEX, LOC100688853,
ADCY7, PIEZO1, GPR3, ANO4, LOC119864884, OR2AG2, CLINT1, GRM5, OR8U9, HTR1E, CALCR, ADGRG4, PRSS12, EPS8L3, LOC119864893, ANO9, OR1F15, CYTH2, A0A8I3QCN3, LOC100855449, OR5AK6, OR51E2, OR5B3B, LOC119864110, OR5G3,
GPR18, A0A8I3S4M5, LRRC17, ANTXRL, ABCC11, OSBPL3, APBA3, OR9I2, TACR3, OR1AD1, SEMA3A, KIT, OR2L3, OR5B3, ADORA1, MX2, A0A8I3P9P9, OR8D1, SLC39A8, LOC119863934, GPBAR1, CHRM3, TSPAN8, OPCML, OR10AG66,
OR10A5E, OR10AG64, GUCY2F, LOC119864125, OR6AA7, GRAMD1A, OR4G18, DPP10, CLDND2, OR51R1, A0A8I3S9C7, LOC486036, NEURL1, MTNR1B, A0A8I3NNF8, OR6C6, ATP6V1B2, PRSS55, CDHR3, OR4C26, CDC42EP3, MRGPRG, OPN3, A0A8I3NW32, ADGRA2,
DUSP22, LOC611901, OR2R1, OR6C33, OSBPL6, GPR88, OR52W1, OR7A60, OR10C1, DDR1, FCAMR, LOC612553, MPZ, SLC16A9, OR5T8, TMPRSS11A, SLC51A, ENHO, CD300E, NMBR, LRP4, LOC119878376, OR2AG2C, ABCC2, SYT11,
OR8B3, SGMS1, A0A8I3NWZ1, CALHM3, LOC487175, LOC541584, PLCD3, OR6C17, OR8K54, OR4D10, FES, CA9, OR5P5, EGF, IL17REL, KCNJ14, SLC9A3, LOC119879376, OR5W6, TRBV29-1, OR7G14, OR5H13, P2RX1, OR5M5, GLRA2,
OR6C85, EPB41L3, OR5D3, LOC482230, LYPD5, IL18RAP, APBA1, ADAP1, PTGDR2, ADCY9, RAB35, RXFP3, SLC26A8, LOC119869210, SLC5A7, A0A8I3NJ68, KCNT2, A0A8I3RNX3, OR10V5, SLC4A11, TMPRSS5, LOC100683471, OR5AL2, DGKG, OR2T22,
TRPM7, LOC119864295, MRGPRF, OR4C1, FAP, OR7A52, PLCD4, A0A8I3NU88, TNFRSF25, OR3A2, GAS1, OR8U8, OR2W1, TSPAN6, OR5M10, LOC485224, OR2T2, OR10H1E, NPY4R, OR51H1, CHRNA4, OR10A3, LOC119871146, TCIRG1, OR52U1C,
STEAP2, OR52B4, OR10H1, LOC485303, OR56B1, TLCD2, EPB41L1, PLEK, MC5R, MMEL1, SLC38A2, LOC119864131, MFSD6, A0A8I3MY79, OR52E7, SLC48A1, STX17, GRIK3, F2RL3, LOC119865869, CELSR1, OR8B1, SNAP23, SEMA6B, NPR1,
OR2D3, SIGLEC15, KCNK9, OR56A1B, IRAK2, OR6B2D, OR6C53, UNC13C, LOC100686518, OR8K87, OR4D2, OR6C6K, BEST3, CYTH3, SLC29A3, OR5D17, OR7G7, LYPD3, SLC6A19, BLK, OR5B24, LOC119872887, TRPV6, SMIM1, CHRND,
A0A8I3QNQ4, OTOP3, SLC1A7, OR4E1, OR52H1C, ABCG5, NTSR1, LOC119864129, PIP4P1, LOC119881700, PSTPIP2, HRH4, LOC106558245, OPRD1, OR7D7, OR52A17, KCNJ1, LOC119876498, OR7G10, GPR183, CD38, GRIK2, ATP10A, OR4S2, SLC6A7,
RAPGEF6, LOC119872308, RHOV, AGRN, TMEM170B, CLTA, JPH4, GP1BA, A0A8I3MLE4, SLC9A4, CD37, TMC5, SLC16A10, LOC484309, OR51P1, HMOX2, OR2T1, A1BG, LOC485300, OR52H9, SLC6A4, FLT4, OR51AC4, CHRNA5, FCHSD2,
MYO1F, RHOH, P2RY12, OR51AI5, OR6M6, CPHL1, PTK2B, SLC6A14, VSIR, SLC13A1, UNC5B, CLDN6, GPR146, LOC102155967, CTTN, SLC22A15, OR2A5, MCOLN1, NMUR2, LOC487177, OR13C1, A0A8I3QW15, OR10J5, LOC489315, SSTR2,
VANGL1, LRP1, LOC488130, GPR160, SLC4A7, OR6E1, IL1RAPL1, LOC119877821, CD9, CLCN4, PTPRO, OR13D3, OR4C10C, CBARP, GRIN3A, OR5M3, SLC5A12, KCNH6, PROKR1, SLC6A18, CLDN10, TMEM100, LOC119864127, TSPAN10, EHBP1,
LOC485282, ADCY4, MRAS, LOC119866928, OR2A58, LOC100686261, ABHD17C, OR5B2B, OR13C8, SLC7A5, OR8B12, CD160, LOC483514, OR5P2, OR52AB4, ECSCR, TRPV3, LOC483396, OR4C11, GRAMD1C, A0A8I3P9X9, TMEM130, OR52D3, ANXA3, LOC119864112,
PTK7, KCNH5, LOC489080, OR10S1, BTLA, SLC16A8, CSPG4, CNRIP1, OR5BA1, OR5L1C, FPR2, MARK3, OSBP2, A0A8I3MEX4, SLC15A1, RHOJ, A0A8I3MXR7, TMEM233, LOC119864120, OR5T2, TRBV25-1, LOC119869315, PTPN5, LOC119866335, EXOC1,
IRS4, OR7A58, NPC1, A0A8I3MXH8, LOC119866314, GABRA5, GPR52, P2RX6, OR4B1, EPHB6, OR5W2B, SELPLG, OR1E1, ADORA2B, EPHA7, SKAP1, A0A8I3N6R7, OR5M13C, CNTN6, GPRIN1, OR10AG63, GPR55, ADCY8, ASAH2, STX1B,
GPR17, CPNE9, OR4Q2, HTR3B, TLR1, LRIG1, DRD5, ADAM28, OR6C63, OR13J1, OR4Q3B, OR55B1, OR8D4, MCOLN3, OR51A6, ENTHD1, A0A8I3PJK6, SLC4A8, LRRC19, LOC489748, SNX9, CORO1A, LOC106559612, ESAM, FAM171A1,
A0A8I3PEQ5, OR6C83, OR5M3C, STX19, OR10Q1, SEMA4B, LOC485259, LOC483515, A0A8I3MK11, OR4C12C, VASN, SLC22A13, KCNK1, LOC102152131, EQTN, VEZT, OR4C146, CLDN5, OR5L1B, PANX1, TMPRSS6, SLC9A1, SLC38A4, LOC489342, HBEGF,
LOC102154767, SLC43A2, A0A8I3NVJ3, A0A8I3S223, ALPI, OR51L5, OR5G5, DTNBP1, OR8B1N, CNTN2, STX2, MINAR1, OR2A2, LOC119864986, LHFPL3, TMC3, RAB3A, LOC119876970, OR4A47, AQP10, NMUR1, ELFN1, IL22RA2, OR1A1, RALA,
OR6C1K, BTK, OR8D2, SLC20A1, OR5B21, KCNK18, AQP11, OR5H9, YES1, OR9K2D, SLC24A2, SLC41A2, GABRA3, LOC102152873, SLC5A6, PIRT, OR5M9, LRRC32, OR52J3, TMC7, OR8D6, OR51V21, MCHR2, SH2B2, MYO1H,
OR7R1, STX1A, OR7G3, KCNJ15, RYK, PTCH2, SLC7A10, PLSCR4, SHC2, CNST, LIN7C, LOC119873563, DOCK5, IL17RB, SLC26A4, TRPM8, SLC5A5, ATP10B, A0A8I3PLR9, MERTK, LOC487457, KCNK7, LOC119865872, A0A8I3M9S5, LOC483568,
OR4D11, SEMA4A, TLR9, S1PR4, IRS2, OR6M2, RAPGEFL1, TSPAN19, OR4A2, LOC611446, OR52H7, F8, FAT2, A0A8I3NAA7, GPR61, IGFLR1, PREX1, OR6C87, SGMS2, DAGLB, A0A8I3NVZ4, GRM4, A0A8I3RXZ7, A0A8I3N151, CNTN3,
AXIN1, ANXA10, A0A8I3P3R2, TRPV2, OR4C5, KCNJ16, LIN7A, OR6M2B, LOC119877633, ANK1, GPR35, LOC100686869, KIRREL2, MRC1, FFAR4, BCR, LOC100687983, SYK, OR2T27, PTCHD1, OR13D1B, TMC2, OR4G10, OR8S10, LOC119863890,
GPR85, PRRG4, CALHM1, LOC609800, AGTR2, ADGRL2, PCDHB4, OR2D2, XPR1, OR2D37, SKAP2, OR10J14, OR9S19, SLC39A4, JPH1, CELSR2, MRGPRX, OR10T1, LOC119878392, GCGR, OR56A4B, GGT7, ADGRA1, LOC119881742, OR4C10F,
PIP4P2, LOC106557821, ILDR1, LOC119873752, A0A8I3N3H9, ENTPD1, A0A8I3NPY8, CPNE2, OR56B2D, LOC119866315, TRPC5, S1PR2, TRPM1, DMTN, SH2B1, MS4A7, LOC119868795, PTGER3, OR51V1B, CLCA2, OR6C69, LRRTM3, TLR4, GRB14, ACVR1,
OR4C32, OR5BS1, A0A8I3NY19, CLDN7, SLC30A3, OR7A55, A0A8I3N5M8, SHC4, OR5B2, TRABD2B, SEMA3B, TMC6, HOMER3, ADAP2, LHCGR, TPBG, A0A8I3NRE1, RND1, PIP4K2B, NPC1L1, OR1AB3, LOC119878667, OR6T1, A0A8I3S664, OR4G8,
OR4A47B, CASK, GPR12, OR10G6, SCNN1D, PAQR8, OR7G8, OR6AA6, S1PR1, A0A8I3MMC4, RASGRP1, ANO2, GPRC5A, TSPAN4, IL10RB, LRP10, RAPH1, LOC485299, CDHR2, A0A8I3S704, OR9S12, FYB1, OR5AQ1, OR5M12, OR6C38,
ADAM20, OR2AG1C, TLN1, S1PR5, OR9G4, A0A8I3N5B3, KSR2, A0A8I3MV34, LRP6, ICAM3, PLXNA4, SLC35G1, TRPV4, LRRC4B, LOC486765, A0A8I3PFL4, OR2A14, RGL1, NOS3, A0A8I3PCA5, SH2B3, GLRB, PLIN4, MPIG6B, OR5B33,
ADGRE1, SLC39A6, DLK2, MC3R, OR4P32, OR2AK3, CD2AP, A0A8I3RZY4, A0A8I3P4I2, EFNB1, OR4D5, SPTB, ANKRD13A, OR2L17, A0A8I3QQT1, OR1M1B, SLC7A1, GSG1, DDR2, SYT3, FZD8, A0A8I3RS72, GABRB2, LPAR3, OR8B1J,
ACE2, OR51B4, TMEM116, FCHO2, OR4N5, RAPGEF5, SLC13A5, SLC22A11, SEMA6D, OR1AF1, S1PR3, LRRC8D, OXGR1, TRBV18, TENM3, AMER2, STX4, ENTPD2, OR6B6, EFNA3, PLPP2, QRFPR, PDGFRA, ADGRB3, IL1R2,
OR13C7G, TENM4, A0A8I3S634, SLC13A4, TLN2, OR51A18, GLRA3, LOC491653, PIK3CG, GPR119, ANTXR2, CD63, NTRK3, CPNE4, TMEM119, SLC9C1, LOC119864126, CSK, OPN5, OR52E2B, LLGL1, RGMB, PCDH8, DRD1, IZUMO1R,
LOC119869216, GUCY2C, PIK3C2B, LOC475575, A0A8I3NGL1, A0A8I3PNN3, OR2AT2, CELSR3, LOC119865874, ANKRD27, OR6C27, A0A8I3NYL6, AOC3, SYT6, SNX18, A0A8I3PAB8, CA12, BACE2, OR8B1L, PTPN7, P2RY2, OR6B1, OR5W2, MYO1D, LINGO2,
GPR151, OR52AC1, OR2T4B, OR5D15, OR52I1, OR10D5, KCNK12, OR9S6, A0A8I3S6W3, BRS3, OPRM1, OR8J2C, LOC491652, CYBB, PCDHB1, OR4L1, OR2H10, SYT10, OR51L4, A0A8I3MKX3, GHRHR, P2RY11, HCRTR1, LOC119868846, ATP2B3,
LOC119879316, A0A8I3P3C5, LOC100686047, ENPP7, LOC119864931, TSPAN17, SLC11A2, SLC9A5, OR6F1, SYTL4, GPR20, OR4C59, SCARB2, RGMA, KCNJ3, OR10D5B, SLC9C2, OR8B9, INPP5J, TMEM131L, SLC22A2, A0A8I3SCI5, SLC6A20, BAIAP2L2, CCKAR,
ABHD17A, A0A8I3S2X8, CALHM6, LOC480476, HTR1F, OR52AB3, LOC119873404, A0A8I3P5T9, FLOT2, GPR33, FRMD6, KCNK13, A0A8I3MY88, ICAM5, TMC4, SLC22A17, LOC119864897

Genes annotated directly: is active in, IBA; IEA (8):
- CHRNA7 (cholinergic receptor nicotinic alpha 7 subunit)
- SLC26A9 (solute carrier family 26 member 9)
- HTR3A (5-hydroxytryptamine receptor 3A)
- SLC26A1 (solute carrier family 26 member 1)
- ACKR1 (atypical chemokine receptor 1)
- HAVCR2 (hepatitis A virus cellular receptor 2)
- LOC609612 (folate receptor alpha)
- HCST (hematopoietic cell signal transducer)

Genes annotated directly: is active in, IBA; IEA | located in, IEA (64):
ADGRG2, ADGRG5, ADRB3, ALPL, ANTXR1, AQP9, ASIC3, ASIC5, BCAM, C3AR1, CBL, CD180, CD69, CD70, CHRNA10, CNR2, EDNRA, EFR3B, EPHB4, ERBB3, ERBB4, FFAR2, GIPR, GPR171, GPR25,
GRM2, HAS2, HRH1, HTR3E, HTR5A, HTR7, IL27RA, LAG3, LOC486082, MRGPRD, MSR1, MYD88, NECTIN2, NPFFR1, NPFFR2, NPY1R, NT5E, P2RY8, PLXNA1, RIC8A, RIC8B, SCNN1A, SCNN1G, SIGLEC1, SLC16A3,
SLC1A4, SLC26A2, SLC29A1, SLC29A2, SLC46A1, SLC52A2, SLC52A3, SLC6A1, STX11, TLR3, TMEM81, TRPA1, XKR7, XKR8

Genes annotated directly: is active in, IBA | located in, IEA; ISS (34):
ABCC1, ADGRE2, ADRA1A, ADRA1B, ADRB2, AGTR1, ALCAM, ANPEP, AQP2, AVPR2, CD163, CD34, CFTR, CLDN2, CNGB3, EDNRB, GUCY2D, HTR1A, HTR1B, HTR1D, HTR2C, KLRD1, MS4A1, PALS1, PDGFRB,
RHAG, RHO, SLC1A6, SLC6A12, STXBP2, TACR1, TACR2, TRPV1, ZACN

Genes annotated directly: is active in, IBA (216):
A0A8I3MH27, A0A8I3MHS7, A0A8I3MID6, A0A8I3MWT2, A0A8I3N4J8, A0A8I3N5K8, A0A8I3N6G5, A0A8I3NHK3, A0A8I3P5Y4, A0A8I3P6W8, A0A8I3P7K0, A0A8I3PDV7, A0A8I3PF06, A0A8I3PFS4, A0A8I3PG66, A0A8I3PNS2, A0A8I3PWS3, A0A8I3PXC6, A0A8I3PZH8, A0A8I3RRI7, A0A8I3RV69, A0A8I3S0A6, A0A8I3S1U9, A0A8I3S4Q3, A0A8I3S5W6,
ABCC13, ABHD13, ABL1, ACAP1, ACAP3, ACBD6, ACTN3, ADGRF2, ADGRF3, ADGRF4, AFDN, ALDH3B1, ALDH3B2, APOBR, ARF1, ARHGAP27, ARHGAP44, ARHGAP9, ARL14, ARL17A, ASAP3, CCDC141, CEACAM18, CEACAM20, CHAD,
CHRNB3, CHRNB4, CHRNG, CKLF, CMTM1, CMTM2, CMTM3, CMTM4, CMTM7, CMTM8, CNTNAP2, CNTNAP3, CNTNAP5, CORO1C, CORO2A, CORO2B, CPN2, CRB2, CSNK1G2, DCC, DLL1, DPEP2, ENPP5, FCHSD1, FRK,
FRMD1, GABRA1, GABRA2, GABRA4, GABRB1, GABRE, GABRG2, GABRP, GABRQ, GAPT, GARNL3, GPR31, GPR39, GRAP, GRAP2, GRIA1, GRID1, GRTP1, HMOX1, HSP90AA1, HSP90AB1, IGSF21, IGSF23, IL17RD, IL18R1,
IL1RAP, IL36R, ITK, ITSN2, KCNN2, LAMA4, LIMA1, LIMD2, LIN7B, LINGO4, LOC100683252, LOC100684662, LOC100686271, LOC100855476, LOC102151714, LOC102156626, LOC111092148, LOC119865729, LOC119866326, LOC119866851, LOC119868972, LOC119868981, LOC119869173, LOC119871841, LOC476047,
LOC476356, LOC476816, LOC478649, LOC482987, LOC485809, LOC485909, LOC490269, LOC609523, LOC611565, LOC612036, LOC612044, LRRC24, LRRC3B, LRRN1, LRRN3, LRRTM1, LRRTM4, LST1, LY75, MAL, MAL2, MALL, MARVELD3, MEGF6, MICALL1,
MRC2, NINJ1, NOS2, NRXN2, NRXN3, OPN1LW, OR1L6, OR5F1, OR5J2B, OR7A63, OR7A67, PALLD, PILRA, PLD1, PLP2, PLS1, PRICKLE1, PRICKLE3, PRICKLE4, RAB12, RAB20, RAB40B, RAC2, RAC3, RERG,
RHOBTB1, RHOG, RHOG2, RND2, ROM1, SCUBE2, SECTM1, SH3BP1, SIRPA, SIRPB2, SIRPD, SLC10A6, SLC15A2, SLC16A14, SLC16A6, SLC22A1, SLC22A10, SLC22A14, SLC22A23, SLC22A8, SLC26A10, SLC26A7, SLC5A8, SLC7A9, SLC9A8,
SPTA1, SPTBN5, SRMS, TBC1D2, TBC1D2B, TENM2, TEX38, TMPRSS9, TNFRSF1B, TNK1, TRIL, TRIM23, TSPAN32, UNC5CL, UNC93A, VCL

Genes annotated directly: is active in, IEA | located in, IEA (40):
OSMR, PEAR1, SLAMF1, MPL, HAS3, CCR3, CLEC12A, MTOR, SLC12A2, PRF1, JOSD1, CD79B, THBD, PRKCB, CX3CR1, TLR5, NCR3, MINPP1, AP2M1, AP2A1, PTGER2, TIGIT, SCN3A, SCN1A, FLVCR1,
GPR68, ABCC5, ORAI1, SCN11A, FLVCR2, CD79A, CD86, NOD1, ITGAL, CD27, ITGA2B, SMURF1, SLC12A3, GNAI1, GFRA4

Genes annotated directly: colocalizes with, IEA (10):
GAS2L2, CHMP4A, NEDD4L, PDXP, PTPN1, AIP, CHMP2B, KIF14, SDR16C5, RASAL1

Genes annotated directly: is active in, IEA (18):
GPR158, AP2B1, IL4R, AFAP1, INHBA, GCG, SDC1, CLU, TMEM163, SPACA6, INHA, CACFD1, PDK1, IL7R, SMAD7, SLC2A10, SLC35F2, FGL1

Genes annotated directly: located in, IEA | is active in, IBA (4):
ATP4A EPB41 PATJ VASP

Genes annotated directly: located in, IEA; ISS | is active in, IBA (7):
CD44 CNGA1 ERBB2 GPR83 SLC2A3 TSHR VCAM1

Genes annotated directly: is active in, IEA | located in, IEA; ISS (5):
- EPOR (erythropoietin receptor)
- GNA11 (G protein subunit alpha 11)
- GNAQ (G protein subunit alpha q)
- GNAS (GNAS complex locus)
- IL13RA2 (interleukin 13 receptor subunit alpha 2)

Genes annotated directly: is active in, IBA | located in, ISS; IEA (22):
- ADORA2A (adenosine A2a receptor)
- RAC1 (Rac family small GTPase 1)
- PRNP (prion protein)
- KCNH2 (potassium voltage-gated channel subfamily H member 2)
- RAB5C (RAB5C, member RAS oncogene family)
- ALK (ALK receptor tyrosine kinase)
- BDKRB1 (bradykinin receptor B1)
- DUOX1 (dual oxidase 1)
- MC1R (melanocortin 1 receptor)
- ADRB1 (adrenoceptor beta 1)
- MIP (major intrinsic protein of lens fiber)
- ICAM1 (intercellular adhesion molecule 1)
- KCNJ2 (potassium inwardly rectifying channel subfamily J member 2)
- RAPGEF2 (Rap guanine nucleotide exchange factor 2)
- GRIN2B (glutamate ionotropic receptor NMDA type subunit 2B)
- CDC42 (cell division cycle 42)
- KITLG (KIT ligand)
- RHOA (ras homolog family member A)
- PLP1 (proteolipid protein 1)
- GRIN1 (glutamate ionotropic receptor NMDA type subunit 1)
- ZDHHC5 (zDHHC palmitoyltransferase 5)
- ANXA13 (annexin A13)

Shown not to apply (1):
- MCOLN2 (mucolipin TRP cation channel 2): is active in, IBA
